# Proneural Glioblastoma

Organism: Homo sapiens
Source: DisGeNET, all sources
Class: Neoplastic Process

Score below 0.1, mostly text-mined (7):
ANG, CHI3L1, ID2, IDH1, PDGFRA, USP1, OLIG2

UMLS: C3828464
